Dyslexia
Homo sapiens, Harmonizome dataset CTD Gene-Disease Associations

Link: http://ctdbase.org/detail.go?type=disease&acc=MESH:D004410
Set type: disease
Association: gene-disease associations by manual literature curation
Measurement: association by literature curation

Genes (8):
DYX5, KIAA0319, DCDC2, DYX9, DYX8, DNAAF4, DYX3, DYX6
